non-motile cilium assembly
Danio rerio, Gene Ontology annotations

The aggregation, arrangement and bonding together of a set of components to form a non-motile cilium.

Identifier: GO:1905515
Synonyms: non-motile cilium formation; nonmotile cilium assembly; nonmotile cilium formation
Parent terms: is a cilium assembly
Aspect: biological process
Evidence codes: IBA biological aspect of ancestor; IEA electronic annotation; IMP mutant phenotype; ISS sequence or structural similarity

Genes annotated directly (6):
- arl13b (ARF like GTPase 13B): involved in, ISS; IBA
- bbs2 (Bardet-Biedl syndrome 2): involved in, IEA
- cep126 (centrosomal protein 126): involved in, IEA
- ift57 (intraflagellar transport 57 homolog (Chlamydomonas)): acts upstream of or within, IMP PMID:15182712 | involved in, IBA
- ift88 (intraflagellar transport 88 homolog): acts upstream of or within, IMP PMID:15182712
- ttc8 (tetratricopeptide repeat domain 8): involved in, IEA

Genes annotated directly: involved in, IBA (11):
arl13a, ccdc13, csnk1da, csnk1db, gorab, ift122, tbc1d32, tmem107, tmem17, tmem216, zgc:112294
